positive regulation of cell development
Homo sapiens, Harmonizome dataset GO Biological Process Annotations 2025

Any process that increases the rate, frequency or extent of the progression of the cell over time, from its formation to the mature structure. Cell development does not include the steps involved in committing a cell to a specific fate. (Gene Ontology, GO_0010720)

Link: http://amigo.geneontology.org/amigo/term/GO:0010720
Set type: biological process
Association: gene-biological process associations from curated gene annotations
Measurement: association by literature curation

Genes (34):
- SNW1 (SNW domain containing 1)
- MMP12 (matrix metallopeptidase 12)
- ZNF335 (zinc finger protein 335)
- RASSF10 (Ras association domain family member 10)
- BMP4 (bone morphogenetic protein 4)
- RBM15 (RNA binding motif protein 15)
- SERPINF1 (serpin family F member 1)
- NUMB (NUMB endocytic adaptor protein)
- BAD (BCL2 associated agonist of cell death)
- LRP2 (LDL receptor related protein 2)
- TGM2 (transglutaminase 2)
- GPER1 (G protein-coupled estrogen receptor 1)
- RGS14 (regulator of G protein signaling 14)
- HOXA11 (homeobox A11)
- MYOD1 (myogenic differentiation 1)
- RFX3 (regulatory factor X3)
- NKX6-1 (NK6 homeobox 1)
- CX3CR1 (C-X3-C motif chemokine receptor 1)
- IFNG (interferon gamma)
- OPRM1 (opioid receptor mu 1)
- SOX11 (SRY-box transcription factor 11)
- NAP1L1 (nucleosome assembly protein 1 like 1)
- ARMCX5-GPRASP2 (ARMCX5-GPRASP2 readthrough)
- MYF6 (myogenic factor 6)
- LIG4 (DNA ligase 4)
- MYF5 (myogenic factor 5)
- CLEC7A (C-type lectin domain containing 7A)
- TLR9 (toll like receptor 9)
- LMOD3 (leiomodin 3)
- ADIPOQ (adiponectin, C1Q and collagen domain containing)
- MYOG (myogenin)
- TRIM32 (tripartite motif containing 32)
- NUMBL (NUMB like endocytic adaptor protein)
- KHDC3L (KH domain containing 3 like, subcortical maternal complex member)
